epitheliumderived
Homo sapiens, Harmonizome dataset GeneRIF Biological Term Annotations

Set type: biological term
Association: gene-biological term associations from literature-supported statements describing functions of genes
Measurement: association by literature curation

Genes (22):
MEN1, CXCL8, BMP4, IVL, GPR39, VEGFA, SERPINA5, IL33, DAG1, KMT2A, GCLC, FLT1, LEP, SERPINF1, PSIP1, ATF3, HP, WNT5A, IL1A, SFRP5, LARGE1, RPSA
